LTK (leukocyte receptor tyrosine kinase)
Homo sapiens, KEA3, PIPs library

Content: binding partners predicted by PIPs

Interacting proteins (10):
- KDR (kinase insert domain receptor)
- PDGFRB (platelet derived growth factor receptor beta)
- MSN (moesin)
- LCK (LCK proto-oncogene, Src family tyrosine kinase)
- TXK (TXK tyrosine kinase)
- SHC2 (SHC adaptor protein 2)
- ZAP70 (zeta chain of T cell receptor associated protein kinase 70)
- NPM3 (nucleophosmin/nucleoplasmin 3)
- GRB2 (growth factor receptor bound protein 2)
- SHC3 (SHC adaptor protein 3)
